GO term: insulin-like growth factor II binding
Species: Sus scrofa
Database: Gene Ontology annotations
Description: Binding to insulin-like growth factor II.
Identifier: GO:0031995
Synonyms: IGF-II binding
Parent terms: is a insulin-like growth factor binding
Aspect: molecular function
Evidence codes: IBA biological aspect of ancestor; IEA electronic annotation; ISS sequence or structural similarity

Genes annotated directly (2):
- IGFBP6 (insulin like growth factor binding protein 6): enables, IEA
- IGFBP2 (insulin like growth factor binding protein 2): enables, ISS; IBA

Genes annotated directly: enables, IBA (4):
IGFBP1, IGFBP3, IGFBP4, IGFBP5
